GO term: L-glutamate dehydrogenase (NAD+) activity
Species: Homo sapiens
Database: Gene Ontology annotations
Description: Catalysis of the reaction: L-glutamate + NAD+ + H2O = 2-oxoglutarate + NH4+ + NADH + H+.
Identifier: GO:0004352
Parent terms: is a L-glutamate dehydrogenase [NAD(P)+] activity
Aspect: molecular function
Evidence codes: EXP inferred from experiment; IBA biological aspect of ancestor; IDA direct assay; IEA electronic annotation

Genes annotated directly (2):
- GLUD1 (glutamate dehydrogenase 1): enables, EXP PMID:11254391; IDA PMID:11903050; IDA PMID:15578726; EXP PMID:16023112; 3 more
- GLUD2 (glutamate dehydrogenase 2): enables, IDA PMID:15578726; IDA PMID:8207021; IBA; IEA
